Set: Regulation Of BACH1 Activity R-HSA-9708530
Species: Homo sapiens
Database: Enrichr library Reactome 2022
Set type: genes taking part in a curated pathway
Resource: https://reactome.org/download-data

Genes (11):
- MAFK (MAF bZIP transcription factor K)
- UBB (ubiquitin B)
- RBX1 (ring-box 1)
- UBC (ubiquitin C)
- SKP2 (S-phase kinase associated protein 2)
- FBXL17 (F-box and leucine rich repeat protein 17)
- BRIP1 (BRCA1 interacting DNA helicase 1)
- SKP1 (S-phase kinase associated protein 1)
- RPS27A (ribosomal protein S27a)
- CUL1 (cullin 1)
- UBA52 (ubiquitin A-52 residue ribosomal protein fusion product 1)
